Phenotype: Methylmalonic acidemia
Species: Homo sapiens
Database: Human Phenotype Ontology gene annotations
Description: The concentration of methylmalonic acid in the blood circulation is above the upper limit of normal.
Identifier: HP:0002912
Synonyms: Elevated circulating methylmalonic acid concentration; Elevated methylmalonic acid concentration; Elevated methylmalonic acid level; Elevated methylmalonic acid level in blood; Increased methylmalonic acid concentration; Increased methylmalonic acid level
Parent terms: is a Dicarboxylic acidemia

Genes with this phenotype in their diseases (15):
- SUCLA2 (succinate-CoA ligase ADP-forming subunit beta): mitochondrial DNA depletion syndrome, encephalomyopathic form with methylmalonic aciduria (OMIM:612073, 5/5)
- LMBRD1 (LMBR1 domain containing 1): methylmalonic aciduria and homocystinuria type cblF (OMIM:277380, 12/12)
- ALDH6A1 (aldehyde dehydrogenase 6 family member A1): methylmalonate semialdehyde dehydrogenase deficiency (OMIM:614105, 1/1)
- MMAA (metabolism of cobalamin associated A): methylmalonic aciduria, cblA type (OMIM:251100)
- MMAB (metabolism of cobalamin associated B): methylmalonic aciduria, cblB type (OMIM:251110, 1/1)
- MMUT (methylmalonyl-CoA mutase): methylmalonic aciduria due to methylmalonyl-CoA mutase deficiency (OMIM:251000, 1/1)
- CBLIF (cobalamin binding intrinsic factor): Congenital intrinsic factor deficiency (ORPHA:332, frequent)
- ACSF3 (acyl-CoA synthetase family member 3): Combined malonic and methylmalonic acidemia (ORPHA:289504, very frequent)
- HCFC1 (host cell factor C1): methylmalonic acidemia with homocystinuria, type cblX (OMIM:309541, 7/7)
- MMADHC (metabolism of cobalamin associated D): methylmalonic aciduria and homocystinuria type cblD (OMIM:277410)
- SUCLG1 (succinate-CoA ligase GDP/ADP-forming subunit alpha): Fatal infantile lactic acidosis with methylmalonic aciduria (ORPHA:17, obligate)
- PRDX1 (peroxiredoxin 1): methylmalonic aciduria and homocystinuria type cblC (OMIM:277400, 12/13)
- MMACHC (metabolism of cobalamin associated C): Methylmalonic acidemia with homocystinuria, type cblC (ORPHA:79282, very frequent); methylmalonic aciduria and homocystinuria type cblC (OMIM:277400, 12/13)
- CD320 (CD320 molecule): methylmalonic acidemia due to transcobalamin receptor defect (OMIM:613646, 1/1)
- ABCD4 (ATP binding cassette subfamily D member 4): methylmalonic acidemia with homocystinuria, type cblJ (OMIM:614857, 1/1)

Genes in whose patients this phenotype was looked for and not seen (1):
- MTRR (5-methyltetrahydrofolate-homocysteine methyltransferase reductase): methylcobalamin deficiency type cblE (OMIM:236270, 0/2)
